PMC10359315-41598 2023 37732 MOESM1 ESM.pdf-0-ZBTB16 ZBTB16
Homo sapiens, Enrichr library Rummagene transcription factors

Study: PMC10359315
Set type: gene sets mined from supplementary tables of open-access papers
Resource: https://rummagene.com/

Genes (24):
ARSI, CCL7, DEPP1, DTL, EEF1AKMT4, FKBP5, FOXO1, HAND2, IL1R1, ITGA10, MC1R, MOB3B, ORC1, PDE7B, PRRG4, PXYLP1, RARB, RASL11A, RGCC, SEC14L2, SLC40A1, SMIM3, SPARCL1, ZNF367
